Organism: Caenorhabditis elegans
Source: Gene Ontology annotations
Aspect: molecular function
Evidence codes: ISS sequence or structural similarity

Genes annotated directly (1):
- msh-2 (DNA mismatch repair proteins mutS family domain-containing protein): enables, ISS PMID:12072462

GO term: double-strand/single-strand DNA junction binding
Binding to a DNA segment that contains double-stranded DNA flanked by a region of single-stranded DNA.
Identifier: GO:0000406
Parent terms: is a DNA secondary structure binding
